Organism: Bos taurus
Source: Gene Ontology annotations
Aspect: molecular function
Evidence codes: IBA biological aspect of ancestor; IEA electronic annotation

Genes annotated directly (1):
- ACSF3 (acyl-CoA synthetase family member 3): enables, IBA

Genes annotated directly: enables, IEA (6):
ACSM5, ACSS1, ACSM1, ACSM4, ACSM2B, ACSM3

Further genes annotated to more specific terms (20):
- ACSF2 (acyl-CoA synthetase family member 2)
- SLC27A3 (solute carrier family 27 member 3)
- ACSS3 (acyl-CoA synthetase short chain family member 3)
- SLC27A5 (solute carrier family 27 member 5)
- SLC27A2 (solute carrier family 27 member 2)
- SLC27A1 (solute carrier family 27 member 1)
- SLC27A4 (solute carrier family 27 member 4)
- ACSL1 (acyl-CoA synthetase long chain family member 1)
- ACSL5 (acyl-CoA synthetase long chain family member 5)
- ACSS2 (acyl-CoA synthetase short chain family member 2)
- SLC27A6 (solute carrier family 27 member 6)
- ACSBG1 (acyl-CoA synthetase bubblegum family member 1)
- SUCLA2 (succinate-CoA ligase ADP-forming subunit beta)
- ACSL4 (acyl-CoA synthetase long chain family member 4)
- AACS (acetoacetyl-CoA synthetase)
- SUCLG2 (succinate-CoA ligase GDP-forming subunit beta)
- SUCLG1 (succinate-CoA ligase GDP/ADP-forming subunit alpha)
- ACSL6 (acyl-CoA synthetase long chain family member 6)
- ACSL3 (acyl-CoA synthetase long chain family member 3)
- ACSBG2 (acyl-CoA synthetase bubblegum family member 2)

GO term: CoA-ligase activity
Catalysis of the reaction: substrate + ATP + CoASH = AMP + diphosphate + substrate-CoA.
Identifier: GO:0016405
Parent terms: is a acid-thiol ligase activity
Child terms with annotated genes: acetyl-CoA synthetase activity (3); succinate-CoA ligase activity (3); benzoate-CoA ligase activity (1); acetoacetate-CoA ligase activity (1); malate-CoA ligase activity (2); phytanate-CoA ligase activity (1); pristanate-CoA ligase activity (1); malonyl-CoA synthetase activity (1); fatty acid-CoA ligase activity (23)
